Organism: Rattus norvegicus
Source: Gene Ontology annotations
Aspect: biological process
Evidence codes: IEA electronic annotation; IMP mutant phenotype; ISO sequence orthology

Genes annotated directly (4):
- Akt1 (AKT serine/threonine kinase 1): involved in, IMP PMID:24601882
- Mcub (mitochondrial calcium uniporter dominant negative subunit beta): involved in, IEA; ISO
- Ucp2 (uncoupling protein 2): involved in, IEA; ISO
- Vdac1 (voltage-dependent anion channel 1): involved in, ISO

GO term: negative regulation of calcium import into the mitochondrion
Any process that stops, prevents or reduces the frequency, rate or extent of calcium ion import into the mitochondrion.
Identifier: GO:0110099
Parent terms: is a regulation of calcium import into the mitochondrion; is a negative regulation of calcium ion transmembrane transport
Regulates: negatively regulates calcium import into the mitochondrion
